# PMC5345622 F1

Organism: Homo sapiens
Source: Enrichr library PFOCR Pathways 2023
Set type: genes read from a pathway figure of a published paper
Resource: https://pfocr.wikipathways.org/

Genes (10):
ACSF2, CS, GPX4, HSPB1, IREB2, KLHL27, RPL8, TF, TRF, VDAC2

Study: PMC5345622
